GO term: DSIF complex
Species: Drosophila melanogaster
Database: Gene Ontology annotations
Description: A heterodimeric protein complex formed of Spt4 and Spt5 proteins which is expressed in eukaryotes from yeast to man. DSIF is an inhibitory elongation factor that promotes RNA polymerase II transcriptional pausing, but can also stimulate transcriptional elongation under certain conditions, and may play a role in RNA processing via its physical association with mRNA capping enzymes.
Identifier: GO:0032044
Synonyms: 5,6-Dichloro-1-beta-D-ribofuranosylbenzimidazole sensitivity inducing factor complex; DRB sensitivity inducing factor complex; Spt4-Spt5 complex; Spt5-Spt4 complex
Parent terms: is a transcription elongation factor complex
Aspect: cellular component
Evidence codes: IBA biological aspect of ancestor; IDA direct assay; IPI physical interaction; ISS sequence or structural similarity

Genes annotated directly (2):
- spt4 (spt4): part of, IPI PMID:20534440; IDA PMID:28213523; IBA
- Spt5 (Spt5): part of, IPI PMID:20534440; IDA PMID:28213523; ISS; IBA
